Phenotype: chemical compound accumulation: decreased (mevalonic acid)
Species: Saccharomyces cerevisiae S288C
Database: Saccharomyces Genome Database phenotype annotations
Parent terms: is a chemical compound accumulation: decreased

Genes whose perturbation gives this phenotype (1):
- ADE12 (adenylosuccinate synthase): null, classical genetics, general reduction in the levels of organic acids such as mevalonic acid (9.2-fold) in the null mutan PMID:40331943
